Gene list: sma-4
Species: Caenorhabditis elegans
Database: WormEnrichr library PPI Hubs BioGRID 2018
Set type: interaction partners of the named gene

Genes (33):
- gpd-1 (Glyceraldehyde-3-phosphate dehydrogenase 1)
- B0281.5 (BTB domain-containing protein)
- pdi-3 (Protein disulfide-isomerase)
- Y48E1B.3 (Geranylgeranyl transferase type I subunit beta;Geranylgeranyl transferase type-1 subunit beta;Prenyltransferase alpha-alpha toroid domain-containing protein)
- C06E7.4 (SH2 domain-containing protein)
- brp-1 (uncharacterized protein)
- mtre-1 (Male Tail tip Retraction Expression)
- grl-7 (Ground-like domain-containing protein)
- clec-73 (C-type lectin domain-containing protein)
- col-143 (Nematode cuticle collagen N-terminal domain-containing protein)
- dpyd-1 (Dihydropyrimidine dehydrogenase)
- asp-1 (Aspartic protease 1)
- unc-44 (AO66 ankyrin;Ankyrin-2;Trans-sialidase;UNC-44;ZU5 domain-containing protein)
- mog-4 (putative pre-mRNA-splicing factor ATP-dependent RNA helicase mog-4)
- ifta-1 (Anaphase-promoting complex subunit 4-like WD40 domain-containing protein)
- col-140 (Nematode cuticle collagen N-terminal domain-containing protein)
- sqt-3 (Collagen triple helix repeat protein;Cuticle collagen 1)
- F58G1.3 (Serine/threonine-protein phosphatase)
- C50F2.5 (Tyrosine-protein phosphatase domain-containing protein)
- rab-8 (Ras-related protein Rab-8A)
- sep-1
- rps-2 (Small ribosomal subunit protein uS5)
- elt-3 (Transcription factor elt-3)
- hsp-90 (Heat shock protein 90)
- rack-1 (Small ribosomal subunit protein RACK1)
- T05H10.4 (FLYWCH-type domain-containing protein)
- C39D10.7 (Chitin-binding type-2 domain-containing protein)
- F20C5.6 (ELKS/RAB6-interacting/CAST family member 2)
- col-106 (Nematode cuticle collagen N-terminal domain-containing protein)
- C25H3.8
- asd-1 (RRM domain-containing protein)
- col-181 (Nematode cuticle collagen N-terminal domain-containing protein)
- fat-3 (Delta(6)-fatty-acid desaturase fat-3;Fatty acid desaturase domain-containing protein)
